microRNA set: HCN4
Species: Homo sapiens
Database: miEAA, miRTarBase mature

microRNAs (14):
- hsa-miR-1-3p
- hsa-miR-133a-3p
- hsa-miR-133b
- hsa-miR-192-5p
- hsa-miR-329-5p
- hsa-miR-4464
- hsa-miR-4731-3p
- hsa-miR-4748
- hsa-miR-4801
- hsa-miR-507
- hsa-miR-557
- hsa-miR-5589-3p
- hsa-miR-6511b-5p
- hsa-miR-6811-5p
